Organism: Homo sapiens
Source: Enrichr library Orphanet Augmented 2021
Set type: genes associated with a disease
Resource: http://www.orphadata.org/

Genes (101):
PCDH17, ISLR, TIMP3, PTPRD, L3MBTL4, NID1, CYP7B1, ANOS1, PABPC5, DPYSL3, ECM2, PLSCR4, ITGA9, PHYHIPL, CDR1, RCAN2, C1QC, NDN, CDH11, LHFPL6, SLC6A1, BAALC, ANK2, SORBS1, GUCY1A1,
PREX2, SEMA5A, ADGRL2, PLA1A, CNTN3, FREM1, SLIT3, BHLHE22, CNTN4, SELENOP, FAM13C, GATM, VCAM1, METTL24, DCN, SYNPO2, SLCO2B1, PEG3, EDNRB, MXRA5, THSD7A, FIBIN, CXCL12, ADGRF5, PLPP3,
CX3CL1, LUM, SGCD, APOE, LAMA2, CSRNP3, APLNR, FGF14, PRICKLE2, PDZRN4, ENPP2, RGL1, KDR, CYYR1, RGS7BP, DPT, ID4, CRYAB, TCF4, BBOX1, CDO1, GRIA3, SEC16B, SOX5, SMOC2,
SPARCL1, A2M, CNTN1, ZC3H12C, DAAM2, THY1, PCDHGB7, CHL1, C1R, ZNF334, COL14A1, THBS2, ARHGAP20, NTRK2, ANGPTL2, CADM3, GUCY1A2, FMOD, PDGFRA, RNF180, GUCY1B1, PRRX1, C1S, SERPING1, FMO2,
PCDH18

Gene list: Congenital bile acid synthesis defect type 3 ORPHA:79302
